# PMC6308911-mmc1.xlsx-ENCODE IR IGH NGH-Unnamed 9 INSR

Organism: Homo sapiens
Source: Enrichr library Rummagene kinases
Set type: gene sets mined from supplementary tables of open-access papers
Resource: https://rummagene.com/

Genes (76):
- PCMTD2 (protein-L-isoaspartate (D-aspartate) O-methyltransferase domain containing 2)
- WDR41 (WD repeat domain 41)
- ITGA3 (integrin subunit alpha 3)
- IGF2BP1 (insulin like growth factor 2 mRNA binding protein 1)
- HTRA4 (HtrA serine peptidase 4)
- ST6GALNAC2 (ST6 N-acetylgalactosaminide alpha-2,6-sialyltransferase 2)
- OLFML1 (olfactomedin like 1)
- TERF1 (telomeric repeat binding factor 1)
- CD151 (CD151 molecule (Raph blood group))
- ADAM33 (ADAM metallopeptidase domain 33)
- CD40 (CD40 molecule)
- MTUS1 (microtubule associated scaffold protein 1)
- RNPEP (arginyl aminopeptidase)
- PABPN1 (poly(A) binding protein nuclear 1)
- TCF21 (transcription factor 21)
- SCN9A (sodium voltage-gated channel alpha subunit 9)
- MX2 (MX dynamin like GTPase 2)
- EPHX2 (epoxide hydrolase 2)
- COL12A1 (collagen type XII alpha 1 chain)
- STMN2 (stathmin 2)
- MBNL2 (muscleblind like splicing regulator 2)
- RPA2 (replication protein A2)
- ISM1 (isthmin 1)
- SLC7A2 (solute carrier family 7 member 2)
- HSPB6 (heat shock protein family B (small) member 6)
- DUSP1 (dual specificity phosphatase 1)
- PCDH9 (protocadherin 9)
- TMEM168 (transmembrane protein 168)
- IL17RC (interleukin 17 receptor C)
- GLYCTK (glycerate kinase)
- STON2 (stonin 2)
- IGF2BP3 (insulin like growth factor 2 mRNA binding protein 3)
- HSPB7 (heat shock protein family B (small) member 7)
- ACAN (aggrecan)
- F3 (coagulation factor III, tissue factor)
- ZRANB2 (zinc finger RANBP2-type containing 2)
- GADD45A (growth arrest and DNA damage inducible alpha)
- RGS19 (regulator of G protein signaling 19)
- SERPINB9 (serpin family B member 9)
- PDE3A (phosphodiesterase 3A)
- CDKN1A (cyclin dependent kinase inhibitor 1A)
- NTN4 (netrin 4)
- ACTG2 (actin gamma 2, smooth muscle)
- MX1 (MX dynamin like GTPase 1)
- LIN7A (lin-7 cell polarity scaffold A)
- SCUBE3 (signal peptide, CUB domain and EGF like domain containing 3)
- GRB14 (growth factor receptor bound protein 14)
- SLC7A13 (solute carrier family 7 member 13)
- CYP19A1 (cytochrome P450 family 19 subfamily A member 1)
- RARRES2 (retinoic acid receptor responder 2)
- SLC24A3 (solute carrier family 24 member 3)
- HNRNPA3 (heterogeneous nuclear ribonucleoprotein A3)
- IL17RE (interleukin 17 receptor E)
- ANK3 (ankyrin 3)
- TSPO (translocator protein)
- CD1D (CD1d molecule)
- XRCC1 (X-ray repair cross complementing 1)
- SDK1 (sidekick cell adhesion molecule 1)
- AKR1B1 (aldo-keto reductase family 1 member B)
- MALT1 (MALT1 paracaspase)
- EFS (embryonal Fyn-associated substrate)
- COMMD3-BMI1 (COMMD3-BMI1 readthrough)
- BMI1 (BMI1 proto-oncogene, polycomb ring finger)
- GABRA5 (gamma-aminobutyric acid type A receptor subunit alpha5)
- GABRE (gamma-aminobutyric acid type A receptor subunit epsilon)
- ABCB5 (ATP binding cassette subfamily B member 5)
- TRIL (TLR4 interactor with leucine rich repeats)
- RASL11A (RAS like family 11 member A)
- ETS2 (ETS proto-oncogene 2, transcription factor)
- SLC16A12 (solute carrier family 16 member 12)
- N4BP2 (NEDD4 binding protein 2)
- GDI1 (GDP dissociation inhibitor 1)
- NCKAP5 (NCK associated protein 5)
- TMEM165 (transmembrane protein 165)
- ZDHHC20 (zDHHC palmitoyltransferase 20)
- TRIOBP (TRIO and F-actin binding protein)

Study: PMC6308911
